# BIRICODAR

Organism: Homo sapiens
Source: Probes & Drugs

Targets (6):
- FKBP1A (FKBP prolyl isomerase 1A): biochemical pActivity 7.77
- ABCC1 (ATP binding cassette subfamily C member 1 (ABCC1 blood group)): inhibitor; biochemical pActivity 5.29; cellular pActivity 5.29
- FKBP5 (FKBP prolyl isomerase 5): biochemical pActivity 5.07
- ABCB1 (ATP binding cassette subfamily B member 1): inhibitor, modulator; biochemical pActivity 5.3; drug target
- FKBP4 (FKBP prolyl isomerase 4): biochemical pActivity 5.13
- ABCB1B: biochemical pActivity 5.3
